proline binding
Escherichia coli K-12, Gene Ontology annotations

Binding to proline.

Identifier: GO:1901973
Parent terms: is a amino acid binding; is a carboxylic acid binding; is a heterocyclic compound binding
Aspect: molecular function
Evidence codes: IDA direct assay

Genes annotated directly (1):
- proB (glutamate 5-kinase): enables, IDA PMID:16337196
